MP_ABNORMAL_STERNUM_MANUBRIUM_MORPHOLOGY
Mus musculus, MSigDB 2026.2.Mm, Mammalian Phenotype Ontology

any structural anomaly of the broad, handle-like part of the sternum which articulates with the clavicles and the first two pairs of ribs

Exact source: MP:0008785

Members (5):
Mks1, Ptch1, Gli3, Fgfr2, Bmp6
